Organism: Homo sapiens
Source: Enrichr library PFOCR Pathways 2023
Set type: genes read from a pathway figure of a published paper
Resource: https://pfocr.wikipathways.org/

Genes (9):
- CCN1 (cellular communication network factor 1)
- CCN2 (cellular communication network factor 2)
- LATS1 (large tumor suppressor kinase 1)
- LATS2 (large tumor suppressor kinase 2)
- MST1 (macrophage stimulating 1)
- NF2 (NF2, moesin-ezrin-radixin like (MERLIN) tumor suppressor)
- SAV1 (salvador family WW domain containing protein 1)
- TAFAZZIN (tafazzin, phospholipid-lysophospholipid transacylase)
- VGLL4 (vestigial like family member 4)

Gene set: PMC7778590 F1
Study: PMC7778590
